cellular response to unfolded protein (GO:0034620)
Caenorhabditis elegans, WormEnrichr library GO Biological Process AutoRIF Predicted zscore

Set type: genes predicted for the term from their co-expression with genes already linked to it

Genes (200):
slo-2, daf-8, ptp-3, ncx-2, marc-5, W05F2.7, arcp-1, Y71G10AR.4, plc-1, ncr-1, mig-39, spc-1, kin-2, F59E12.16, unc-36, glt-4, exp-2, eef-1A.2, tub-2, nhx-4, rskn-2, slo-1, drh-2, xbx-5, abts-3,
nlp-14, ceh-18, zoo-1, pes-7, ace-2, wdfy-3, kcnl-3, ztf-17, eat-6, pitp-1, pan-1, cst-2, lgc-39, scd-2, gap-1, nrx-1, unc-14, cdh-1, unc-18, twk-2, ZC190.4, unc-53, pdfr-1, plx-2, unc-7,
hif-1, jnk-1, mca-3, unc-116, F28C1.3, jac-1, pld-1, F32B5.7, lev-10, egl-4, gpcp-1, tax-6, nkb-1, pde-3, esyt-2, mrp-2, unc-16, fmil-1, cpna-5, pezo-1, toe-4, unc-13, C24A8.6, dmsr-1, egl-19,
tent-5, F54G2.1, kin-1, klc-2, bug-1, unc-51, kvs-3, eps-8, Y70G10A.3, apa-2, unc-44, shl-1, daf-4, unc-82, tom-1, T04C9.1, dgk-1, tbc-14, kcc-2, pde-6, acy-3, mig-38, syg-1, unc-79, rbc-1,
hir-1, hxk-3, wdr-62, rpy-1, ilcr-1, lin-14, T23F2.2, nca-2, dapk-1, nep-21, F22B7.1, ptl-1, aat-5, tmc-1, rpm-1, dnbp-1, C34F6.10, zfh-2, unc-10, rig-6, gbb-2, olrn-1, qui-1, K05F1.6, unc-2,
frm-3, sma-9, C26D10.6, ida-1, dgk-5, lst-6, clh-2, unc-49, unc-104, nhr-45, B0198.3, klp-4, tpa-1, dop-5, kcnl-1, jph-1, nep-2, hgap-2, hda-4, rbf-1, mpz-1, vhp-1, F21D12.3, pde-4, exc-7,
myrf-2, gbb-1, rig-3, Y64G10A.7, dre-1, ckr-2, grk-2, unc-80, lin-2, lim-9, lec-3, dgk-3, unc-32, akap-1, seb-3, cfi-1, rhgf-1, deb-1, shn-1, mfsd-6, dmsr-8, T22E5.6, lin-59, aex-3, magi-1,
par-1, cest-26, trk-1, tps-1, gcy-28, nlg-1, ncs-2, gpa-7, nep-11, egl-8, unc-9, mrp-1, unc-73, vab-19, ptp-1, mgl-2, unc-103, dep-1, camt-1, egl-10, H11E01.3, daf-5, C44H9.5, gfrl-1, pde-1
